Organism: Homo sapiens
Source: DSigDB
Evidence: ChEMBL activity

Targets (1):
- S1PR1 (sphingosine-1-phosphate receptor 1)

Compound: Sphingosine 1-phosphate
